Relations of Homo sapiens SPG21 in MSigDB transcription factor motif sets, through Pathway Commons

SPG21 has its expression controlled by ARNT; ELK1; GABPA; GABPB2; MAX; MYC; MYOD1; REPIN1; TFAP4.